# ZNF19 (zinc finger protein 19)

Organism: Homo sapiens
Source: ChEA3 tissue library, prostate
Content: genes co-expressed with the factor in samples of this tissue

Co-expressed genes (300):
WHAMMP3, ZNF383, HLA-L, SIGLEC10, DCDC1, TSPAN10, RP11-586D19.1, SEPTIN7P2, PPP2R2B, KIAA2012, SLC14A2, C2orf92, SPN, AC007326.1, RP11-308D16.2, ABRAXAS1, XKR4, AC156455.2, GADL1, LINC00680, FAM153CP, KIF6, ZNF345, ZNF665, MTO1,
ZNF519, ABHD12B, CFAP97D1, RP11-153M7.3, CHST12, ABCA9, ZNF200, RP5-1000K24.2, MYLK3, CHFR, CTD-2554C21.2, CCDC30, RDH16, SCIMP, AL023806.1, ARL10, RP11-307A17.2, CACNG8, GTF2IP7, C5AR2, CCDC32, STK33, RP11-726G1.1, ALG11, KCNJ6,
ZBTB8B, RP11-286N22.8, C12orf76, CTD-2311M21.2, SLFN12L, ABCC9, SCART1, CACNA1A, ZNF101, KLHL6, FAM221A, GOLGA8R, MYO15A, ATCAY, FBXO24, CFAP221, SLC7A14, RP1L1, TPH2, FER1L5, STRC, EYS, KCNE4, PCDHA4, TNR,
CCDC148, RP11-402K9.1, ACOT11, DET1, OLA1P3, EPPIN, SLC44A3-AS1, RP11-646I6.3, ANKLE1, NIBAN3, CCDC180, TRIM72, CYB5R4, CYB5R5, KCNJ5, KLRD1, TOGARAM2, HYKK, C4BPB, CA5A, DRC8, ZNF713, CAPS2, SLC28A2, ZNF793,
FAM153B, ZNF554, LRRC74B, KLHL33, ALG14, SLC19A3, TEX9, WTIP, KIR3DX1, ZNF774, IKZF3, ZNF154, RPS6KA5, ZNF670-ZNF695, RP11-252A24.2, ZNF382, RP11-455G16.1, FCAR, SLC35E3, RP11-111M22.2, CDH8, CSTPP1, CECR7, ATP10B, GEMIN6,
RP5-1063M23.3, EPB41L4A, DNAL1, PDE6A, AC008132.13, ZNF333, TPTEP1, PPP5D1P, RP11-484L7.2, ACBD7, FAM228B, KYNU, ERVW-1, TPTE2P2, FAM227A, ACKR2, FRRS1L, IYD, KCNV1, PLA2G4C, SIGLEC8, ZNF850, ADGRE2, TMEM236, USP49,
ZC3H11D, TCAF2, CTCFL, RP1-76C18.1, ADH4, ZNF470, ZNF347, PRDM7, LAIR1, CATSPERG, SPEF2, MACROD2, COL19A1, ADAMTSL3, CCDC122, IL21R, GNRHR2, MCF2L2, ANKS4B, IGFL4, KLF8, MGAT4C, DPY19L2P2, CCR4, NPAP1,
EFCAB6, FOXL2NB, FGF13, PEAK1, POU2AF1, HELB, LRMDA, LRRC57, TCF23, MAGI2, RRN3P1, SSTR2, ZNF891, PRDM5, MTRFR, TMC2, USHBP1, TTC7B, NANOG, CSMD3, HSD17B2, SLC24A4, C12orf60, ZNF445, RP11-10O17.1,
SAG, RP11-9J18.1, RILPL2, ZNF773, TRIM73, PARP15, CCDC171, GALR1, PCDHB1, SHISA9, ZNF555, ZNF611, SLC27A5, AC008072.1, C2orf81, CFAP92, ZNF788P, RP11-568K15.1, ASPA, IFT38, ZNF490, ZNF785, RABGAP1L, LINC02898, ZNF674,
NKAP, RP11-74M13.4, ZC3H12D, CCDC125, RNFT2, HERC2P8, RPAP2, PGM5P2, CCDC90B, AKR1B15, ITK, NLRP12, BEST3, MAB21L3, TESPA1, HTN3, TMEM45A, ELMO1, NECTIN4-AS1, TSLIG3C, ZNF549, KIAA1328, RBMS3, PKD2L2, CHP2,
PDZD7, SCAND2P, CRYBB2P1, C5AR1, AP4S1, ZSCAN5A, ZNF557, INO80C, CHST6, SLC22A25, XKR9, ODF2L, CYP17A1, SLC9A4, SHC4, CACNB4, ZNF660, GLIPR1L2, ESR2, TMEM132B, TPCN2, IGHVII-30-43, MYORG, IL12RB1, NTRK3,
MEFV, HERC2P5, CDH6, NOS2P3, QPRT, RP11-551L14.4, RYR3, NME7, DAPK2, SHANK1, SLC1A6, MIPOL1, HINFP, CTC-281F24.3, ASB3, WHAMMP2, NBPF9, POLR1HASP, FAM241A, ZNF70, SYNE3, INTU, RAD51D, ASB4, ZNF471
